Relations of Homo sapiens ZNF705D in curated interaction databases, through Pathway Commons

ZNF705D interacts with CCL26 (IntAct) [PMID 33179750]; GUCD1 (IntAct/BioGRID) [PMID 32296183].